normal protein localization to cell surface during vegetative growth
Schizosaccharomyces pombe, PomBase single-locus phenotype annotations

A cell phenotype observed in the vegetative growth phase of the life cycle in which the localization of a protein to the cell surface is normal (i.e. indistinguishable from wild-type.

Identifier: FYPO:0008372
Parent terms: is a normal protein localization during vegetative growth
Child terms with annotated genes: normal protein localization to cell surface during cellular response to salt stress (1)

Genes whose perturbation gives this phenotype (5):
- gtr1 (Gtr1/RagA G protein Gtr1): gtr1delta (deletion, microscopy) PMID:26689777
- lam2 (guanyl-nucleotide exchange factor Lam2): lam2delta (deletion, microscopy) PMID:26689777
- gtr2 (RagC/D GTPase Gtr2): gtr2delta (deletion, microscopy) PMID:26689777
- npr2 (Npr2/3 complex subunit Npr2): npr2::kanMX4 (disruption, Null, microscopy) PMID:26689777; npr2::ura4+ (disruption, Null, microscopy) PMID:26689777
- npr3 (Npr2/3 complex subunit Npr3): npr3delta (deletion, microscopy) PMID:26689777

Further genes annotated to more specific terms (1):
- apm1 (AP-1 complex subunit mu)
